Gene set: cerebral cortex
Species: Homo sapiens
Database: Harmonizome dataset HPA Tissue Protein Expression Profiles
Description: The surface layer of gray matter of the cerebrum that functions chiefly in coordination of sensory and motor information. (BRENDA Tissue and Enzyme Source Ontology, BTO_0000233)
Set type: tissue
Association: protein-tissue associations by differential expression of protein across tissues
Measurement: protein expression by immunohistochemistry

High expression (245):
MOBP PIEZO1 CREG2 SLC32A1 SYT1 SYNPR TNR SYNGR1 XPO7 BICDL1 AK5 SNAP25 SLC8A2 DNAJC6 CNTNAP4 SLC17A7 SLC1A3 ASCL1 SERPINI1 PTPRZ1 LRRC46 SLC1A2 LOC102725412 BCAN SYN1
ADGRA1 CNP RAI2 PLCB1 RUMY1 RUMY2 RUMY3 MED12L OR8B4 ERMN HOMER1 GAP43 SPARCL1 ZNF311 SFPQ HEY1 PRRT4 FTH1 OR4N4 CTNND2 MUCL1 STXBP1 MT3 FMNL3 PTPRH
INA CNDP1 MTG2 EXOC3L1 DLG5 FSCN1 MCTS1 MLX GRIA2 MAPK10 IGSF9B DTD1 PDYN ATP1B2 S100B ZNF263 C9orf50 PRRT1 MS4A4A DCLK1 DNM1 CEND1 GLUL RHBDD2 GABRA1
B3GNT6 OMG PRRT2 KCNC1 ANGPTL4 ZNF770 ENOPH1 WASF3 HOOK3 SBDS BASP1 ITPRIP HEPACAM ZNF699 FAIM2 GABBR2 SLC17A6 OPALIN IFRD2 ZC3H7B NECAB1 ICAM5 CYB561D2 PLXNB3 EPHA4
TNFRSF6B APLP1 KRT10-AS1 FARSB ABTB2 DNAJC30 PPP1R14A LHFPL6 GNG2 THAP3 LILRB5 ZFP36L1 PPDPFL BTBD19 GAS7 NRGN ZSWIM5 AMER2 RECK MAP1LC3B MAP1LC3B2 BDNF FXYD6 RTN3 KIRREL3
MAG CTDP1 GUK1 NPSR1 PLSCR4 SLC6A16 RRP7A SMARCA1 ACOT4 STMN3 FTMT THY1 NECAB2 SCRN1 SEPTIN5 MLC1 KCTD16 LOC100507353 ATP6V1G2 ZNF613 NCDN SLITRK1 AKT3 CALN1 LINC02692
GRIK3 PHLDB1 KCNK2 LY6E MAPRE3 FABP7 GALNT17 CHD6 TEX56P ITPKA MED21 PDZD4 ACSBG1 SH2D4B SCG3 PPFIA3 DCTN4 FGFR3 PAPOLG APOC1 SNAP91 NSMF TUT7 SUFU CBLL2
PCED1A AMPH ATP2B2 CCSAP RIN2 PSAT1 CHRM1 FOXF1 GCSAM CLDN11 MCAM TECPR2 SLC5A9 PGM2L1 ZNF653 DLGAP3 DSCAM ARRDC3 ADRA1A SEPTIN3 IGSF8 DTNA FBXL16 TSC22D2 B3GAT1
ADGRG5 MATCAP2 SPRTN LINGO2 SH3GL2 HCN1 SORT1 PCDHA5 CHRM4 PTPRN2 ITPKB NLRP1 LOC101927562 KIRREL1 NALCN MAP2K4 PRKAR2B TLN2 PDXK REPS2 S100A1 SNCB C9orf153 SEPTIN4 TIFAB
PADI2 GNAO1 TRIM2 SHISA2 PMF1 MSANTD4 PTDSS1 CHCHD4 COLGALT2 KCNJ3 PTEN GSK3B INTS4 DLG2 RTN4 CSRNP1 LRIG1 RGS7 ZNF704 MIA

Low expression (2294):
IRX6, MOK, TET2, ZNF527, REST, TLE1, LMNTD1, SNRNP40, SNAI2, ESF1, GCC1, GFER, MYC, BAP1, RALY, DNAH10, RPA1, CASP5, GNL3, POLR2H, POLD1, ABCB8, LMNTD2, RTRAF, PRKAG2,
HSPA1A, HNRNPM, CCAR1, H3-4, MDM2, NPM1, RBBP7, GLI2, POLD3, MIMS2, DNAJA3, DYM, ACSF3, CMTM2, FUS, LYPLAL1, SRSF3, RANBP1, CARTPT, NUCLEOLIN, MRE11, POLR2A, ADI1, SCAF4, ILF3,
ILF2, H1-2, BRD4, DDO, CCDC91, PCDH18, MRPL15, BARHL1, FUBP1, TMEM230, METTL21C, H3-3A, GPKOW, PHF12, SLC30A2, NDUFS4, POLR2F, GNPTAB, CCNT1, RBL1, UMPS, HNRNPAB, TRA2B, NUP153, H2BC5,
H2BC26, H2BC4, H2BC13, H2BC11, H2BC12, H2AC15, IFT22, AP4B1, STAT3, TDRD1, MTA2, AKAP9, HNRNPL, SNORD21, FBH1, LYPD2, SFMBT1, HMGB1, LGALS3, ATP7B, RINL, BBX, MRPL18, PYDC2, CCDC160,
ARHGAP17, H2BC18, USH1C, MAX, ZBTB37, UBE2H, ZNF474, CHTF8, LKAAEAR1, TIMM29, MIR4738, ANKAR, AKAP17A, RNASE9, KIF22, DFFA, CMC4, SNW1, SS18L1, CD244, ALYREF, HEXIM1, RIOX2, H2BC21, EVC2,
COBL, RERGL, BCLAF1, DKK1, HNRNPC, APBA2, MOSPD3, MAPK8, ETV3, ASCC3, CGGBP1, SMTNL1, PRR16, CDK9, POU6F1, PHF1, GIGYF1, CDK7, MEAK7, YOD1, ATAD3B, ATAD3A, H6PD, PRUNE2, UBD,
SLC67A2, RNF181, NCOA5, SRRM2, HNRNPA2B1, CDK4, PHF10, PHAF1, HNRNPA1, IZUMO2, HGH1, SQSTM1, FZD3, MALSU1, UBR3, MATR3, VCF2, N4BP2L1, RBBP4, FYCO1, PALB2, CASP8, PLXNB2, STARD8, SH3BP2,
RPAP1, MINAR2, ARHGAP20, TRIM16, OAZ3, TNK2, GLYCTK, RBM5, C1orf226, TMEM177, ASCC1, U2AF1L4, RORA, LIG1, ADAM29, PRAME, PLIN3, LOC101060399, ARNT, STX8, AFF3, SMAD9, PRCC, H1-3, FNDC4,
RPS6KA3, ZNF10, RAPGEF5, DNMT3A, LINS1, RABGGTA, ZNF644, LRRC45, NECTIN2, KIF23, PPIG, EIF4G1, ADARB2, ZNF24, PEX39, TPBG, TMEM9B, TMX3, ZNF839, BUB3, USP22, H1-4, YTHDC1, LINC01548, MEX3D,
ACTL9, SMC4, TIGD7, ZNF37A, JPT2, ZNF507, GOLGA1, FAM131A, RB1, CISD1, DTWD1, LACC1, PCNX2, THG1L, MRPS23, RBM10, RAD51B, LSM8, PPIL3, GPR75-ASB3, ASB3, ALKBH7, VAMP8, CORO1C, PELI1,
PELI2, EIF4ENIF1, QRSL1, DNAJC3, CBR3, MARF1, CENPF, MYOG, ZNF48, HTATIP2, DHODH, BRF2, CATSPERT, VMO1, RPUSD2, ZNF559, DHRS1, TMED5, PDCD1LG2, NAGA, PRDM10, FYB2, FUBP3, TIMP2, PDSS2,
PNRC2, UMODL1-AS1, NPLOC4, ZC3HAV1, PCNP, TKT, PKD1L1, SIN3A, COX4I1, H2AZ1, IFT38, SAMD10, SUMO2, AGMO, CTBS, ZNF707, ADAD1, CSRNP3, TIGD3, ZSCAN16, PLGRKT, NOSIP, HSPD1, PTPN1, HS2ST1,
ECHDC3, FAM120AOS, TCF7L2, CHD1L, DRAXIN, SUCLG1, POLR1G, XPO5, ADGRD1, LBH, ERGIC1, NDUFAF4, GFPT2, ALX1, GATA4, ZC3H18, CFAP251, SAR1B, IKZF2, PSMB1, TRIM21, CREB1, KALRN, ZNF18, PIGY,
PSMA2, EIF1AX, EIF1AY, RAB9B, PSAP, KLHL38, CREBL2, YAF2, ZFP91, TBX22, ANKZF1, TMEM170B, CELSR2, DDX60, FHDC1, ZBTB1, NR3C2, PHLDB2, TTC32, THRAP3, TRAPPC6B, TADA2B, SYMPK, PIK3C3, VRK3,
SF1, PSMG2, ZBTB17, SPAG16, ERI2, EPC2, TPH2, COX17, CD151, SERINC5, RTL4, FBLN7, MARCHF2, MYCBPAP, FIRRM, ANXA9, MCF2, TPH1, TRMT2A, SPICE1, NPEPL1, ING5, FXR1, DDX24, OPHN1,
COASY, PRPF31, RHBDD1, BIVM-ERCC5, RPS4Y1, RPS4X, SPRY4, LINC01620, NUB1, RAD54L, REDIC1, MLPH, RSRC2, PRPF19, SARNP, AVEN, CHCHD5, KNSTRN, REXO2, ZC3H15, GBE1, NOP53, NCAPD2, VCL, RALGAPA2,
SYAP1, ERI1, IL1A, PHB1, SRSF4, MED4, ZNF384, IQGAP3, NWD1, DPPA2, ARL2, MRPS34, HECTD4, LRRC61, ECI1, ZNF579, FGR, YIPF4, ACOD1, MRPL51, TCTA, ZFP57, SIK3, STAM2, EMC8,
MFSD6L, SF3B3, IL17RD, ZNF320, RASL11A, TMEM215, ZNF296, CITED2, DNAJC9, TMEM131L, ACAT1, MGMT, AFG2B, YBX1, RIC8A, ZNF45, SLC16A4, CPSF3, ZNF217, U2AF2, HMGB2, NARS2, ZNF207, SEC16A, SF3A1,
RPS23, TSR1, RPS15, PACC1, HSPB1, STK35, XRCC6, CDR2L, DDX19B, TDRKH, TRAK1, ZNF280A, CCT6A, UBE2M, FAM89A, MICOS10, LNX2, CHADL, NMT1, CDKN1C, RNPEPL1, SLC66A1LP, PRRC1, GLS2, ZNF830,
DRAM2, TMBIM1, PRPSAP2, ABL1, MMAA, SDHAF3, ISCA2, BABAM2, B9D1, NOX4, ADK, MAN2A1, RPN2, SLC9B1, LUC7L3, HDAC1, GLRX2, CYCS, RPA3, CNR2, ITGB7, ACHE, C6orf141, UBA1, LOC101929849,
LTN1, ANKEF1, LOC102724054, KRABD2, CFAP157, ZBTB35, CCDC73, SYTL2, TNFRSF10B, CATIP, COX11, IQCK, DNAJC28, MICOS10-NBL1, RCC1, GTF2B, IGSF9, DENND6B, BRD8, TOPORS, SUB1, ZNF169, PLA2G10, RAB2A, LOC494141,
MELK, PCDHB12, PCDHB11, ANKRD30B, RAVER1, MVB12A, CENPM, SNRNP70, GLYR1, PTRHD1, GALNT1, GAR1, MRPL13, HBS1L, RPS5, NAP1L1, RFC5, PCIF1, YJU2, SMARCA5, STIM1, PDZD11, CRTAM, ZNF619, PBK,
CENPI, ZNF709, DRC7, NSFL1C, TMEM156, NXF1, CCDC97, ZNF414, RBM34, ZNF646, CCDC138, B3GLCT, HERPUD1, HSDL2-AS1, HNRNPK, ETNK2, DYNLRB1, PSMD6, NEMP1, TOMM22, TP53BP1, GPR173, DSN1, ESPL1, HOOK2,
SMCO4, NELFA, LMO4, ZBTB5, KIAA0753, PSMB7, MNMIP1, AZIN1, FBXW5, SERINC2, NUDT12, PCDHB8, NELFB, TOR3A, MBD2, KCNH2, ALLC, BCL2L15, ATG4A, CTDNEP1, TICAM1, FJX1, LEMD2, PRKDC, GINS4,
NOA1, ITGB6, RHOU, NKX2-8, SNRPA1, LINC02907, CDK12, NDUFB7, GSC2, TSPAN9, CREB3L4, EIF3A, USP48, HCCS, VPS52, TAF9B, STX4, ANXA3, SLC51B, CDK5RAP3, INSRR, RANBP3L, NINL, MTREX, SAMM50,
ETHE1, GAL3ST4, C2CD3, NEK1, RABAC1, HMGN5, CYP2U1, LPIN2, COA4, PIF1, SH3D19, C1QL2, CCDC134, ACSL1, PSMD7, ANKS1A, STK36, APOL5, TEX22, SLC6A8, UPF3B, TMEM139, BTNL9, PPP1R11, INSYN2B,
GPALPP1, GOLPH3L, LOC102725475, TMEM50B, RXRA, FBXW8, SRM, SPATA24, THAP12, OTUD7A, ZFP36L2, SERBP1, CFAP161, CX3CL1, NLRP13, CREBBP, CARD6, FREM2, ZFP42, SYNE4, TNFRSF11B, KMT2A, GEN1, H3-5, H3C4,
H3C12, H3C13, H3C14, PTCD1, ATP5MF-PTCD1, SMARCC2, LOC102723646, TCIRG1, CSNK1G3, FMO1, HSPA14, ZC2HC1C, RIC1, FSTL5, SCAND1, LTA4H, ERO1A, PRIMPOL, PALMD, GSPT1, HIRA, LOC102723452, LOC100507670, DDX20, GSDMD,
TRIP12, SKIDA1, AFAP1L1, FCHSD1, IFI30, TSG101, GCH1, EMILIN3, FAM174C, P4HA2, ATRN, HSF1, TTPAL, ZBTB8A, IL1R2, GDPD3, ASB10, DMRTA1, CAMTA1, COPS9, PRMT8, KYAT3, ERBB4, UFSP1, KCTD13,
PPM1G, PROSER3, STOML3, GRAMD2B, TPT1, EIF6, GSTO2, INO80C, DNAAF6, ZRANB2, CYFIP2, TRAPPC8, UQCC3, KDM5A, RNF215, DHFR, ST7-OT4, CIAPIN1, DNAJA2, EFNB1, SRPRB, RUFY1, EIF2D, AFG2A, SMC1A,
SF3B5, ELF4, MYSM1, MUL1, DSCC1, TUBA4A, RSPH14, GTF2H1, KCNJ15, LIF, RALGPS2, TMEM109, SLC35H1, C6orf163, EXD1, SSH3, RFX7, PRDM5, SGSM2, RNF11, EXD3, VMA22, HNRNPUL1, CHCHD1, MAP10,
PPFIBP2, SMIM14, TUBGCP3, ALG5, GRAP, RPL41, SEC24C, WHR1, RPL23, LOC100128398, KIFC1, DDX21, ACOT13, SUCLG2, CSDC2, VAV3, DNAAF1, NR2C2AP, ALDH4A1, SNAP23, HAPLN3, MCCC2, PDCD2, FAAH, POLR3E,
FIGN, LMX1A, SRBD1, ALPK3, HEBP2, CRTAP, CARD19, GPLD1, BOLA2, PRDX2, ACOX1, MMP24, YARS2, PNPLA4, EDN1, ARHGDIA, YY2, MRPL22, INTS6, RASSF2, DCAF4, DPPA5, SHARPIN, SUDS3, RFPL4AL1,
RFPL4A, RPL28, SUCO, RET, HMBS, NMNAT3, CBR4, ARHGEF15, HARBI1, BACC1, EMCN, CTTNBP2NL, CMPK1, SNORA41, GART, VWA8, TMC2, TRIM22, PPP1R12C, ZMYM4, IL36RN, DSTN, IL2, APOLD1, MINDY4,
PODN, TRAPPC12, AK2, FSIP2, MRPL19, MYNN, ANAPC2, PLEKHS1, PHF23, SECISBP2, NETO2, DNAAF10, TBPL2, ZNF548, RTN4IP1, COQ4, FLII, TRIM5, ATP8B1, MRPL28, ZCCHC8, CDCA2, SEPTIN14, CABCOCO1, PPCDC,
AKR1A1, INO80E, LOC101928524, HAT1, ZCCHC9, ENSA, SAFB2, TPRN, SELENOM, SUMO3, CLEC2D, TSNAXIP1, RPS20, DEFB133, DDOST, LDHD, HOXA4, C10orf71, GPR142, CERT1, PTK6, FKBP5, PSKH1, CLCF1, TNPO3,
TP53RK, FGL1, KLF9, HTRA3, RPL12, RBFA, SOWAHB, EFCAB13, SLC6A5, TRMT1, CHST12, ZMYM3, PMCH, NUMA1, VASP, SAP18, LOC102724204, MAP2K2, RNF114, CCHCR1, LAGE3, LYSMD3, ATXN1, ZFR, XKRX,
LNPEP, EME1, FARP2, CLSTN3, MICALL1, RPL39L, GPI, TIGD1, KCTD9, DOCK9, PHKA2, GCNT2, KCNK6, CPNE8, GNA13, WDR12, INTS14, ZNF451, ZNF584, RESP18, RPS21, SLC52A1, GUCA1B, TBC1D15, PPP1R42,
DDI2, PRKAB1, DSG2, SCN9A, CCDC57, SHMT1, PCYT1A, SRSF6, DTHD1, GLOD5, OPA1, GSTZ1, C5orf63, RNASEL, KIF14, SLC31A2, RPL14, USP47, AJUBA, MED12, ETFA, CCDC86, TEN1, C9orf78, LRRC3,
TCF3, PABPN1L, SNX9, YAP1, NSDHL, PSMC3, WDR47, OSER1, CFAP299, PSMB2, OSBPL5, ZC3H11D, ZNF816, GALNT10, MEPCE, GBP7, DECR1, GARIN5A, TRIP11, ING4, M6PR, SLC24A2, ACTL6A, CDC20B, VEZF1,
ZDHHC20, IMPDH2, ROBO3, LRRC73, COQ8A, DNPEP, CDHR4, FHL5, MED1, SERAC1, TMEM45A, HEMK1, PTPMT1, CABP5, CD276, PKD2L2, RTN4R, PCBD2, PHF2, CARHSP1, HSPE1-MOB4, USP20, CDH3, KLC4, SLIT2,
FAM117A, VWCE, PHF3, ALG11, DNPH1, TXLNA, BPIFB6, ZNF516, CEP126, DDRGK1, RBMXL1, SNORD61, LIMS4, LIMS3, LIMS1, PCSK4, FBXO31, AKAP8L, BTNL2, RHPN1, SCGB1D2, CYB5R1, FAM228A, PQBP1, MTCL1,
MPND, DYNC1I2, USP34, ZHX1-C8orf76, C8orf76, NANOS1, TRIM49C, COPE, ZNF436-AS1, WDR62, SLC22A23, KPNA4, RBM15, LOC286189, TMED4, TMED9, TBX19, ANKRD13D, PRIM1, PRMT7, TMED8, PRKD1, STEEP1, TMUB2, NUSAP1,
PTP4A2, GSR, TFDP1, FAR1, CCDC68, MICAL2, IGDCC3, SBF2, TBX18, NTPCR, GGA1, HIKESHI, COX6C, CENPE, HEY2, NYAP2, FAM153A, FAM153B, CIBAR1, MIF4GD, CFDP1, ANGPT1, FERMT2, SETD6, HTR1D,
ZRANB3, WFDC1, SUMO1, RNF113A, SLC9D1, ZMYND10, MRPL1, PRPF40A, FRMD4B, FAM9B, VCF1, SPAG5, DERL3, ZNF219, AARS2, COX7C, TMEM200A, LPIN1, USF3, ZWINT, RSF1, ANAPC10, TRAPPC3, PPP4C, BCL2L12,
RPLP2, RPL26, APTX, PITRM1, FDX2, CCNI, USP51, PPP5C, RNF150, BUD31, GNA12, COPB1, HIPK1, SMYD3, MYO1H, TTC31, ZBTB7A, CXorf58, GORASP2, UBE3D, ZNF827, CCKBR, PRPS1, SLBP, FOXK1,
PRKAR2A, NUBP2, POGK, MECR, ADSL, TMEM176B, ZC3H4, OGDH, GCLM, DEFB129, RGS4, LIMA1, FOXD3, FASTKD5, H4C16, RAB25, MAP1S, TLR5, ETF1, ELMOD2, SCAF8, MET, LSS, CCDC61, C9orf40,
GRPEL1, BIK, NBAS, SGCZ, ICA1L, CPSF4L, DLEU7, PACSIN3, NSUN7, RNF187, SNRNP200, ABCC11, ECHDC1, SSBP1, PCOLCE2, ELF1, LAMTOR5, CLDN9, CLDN6, CPT1B, C2CD4B, CD101, ZC3H13, FUCA2, NIT2,
FKBP3, GTF2H5, EGR3, NDUFAF2, TRPM1, GGN, MSANTD2, ZNF143, GCC2, DNAJC18, DEXI, NRN1L, OR10Q1, DDX1, CLIC1, MRM3, NOTCH1, ARMC9, AKAP13, NAT16, C1orf159, BRMS1, ABCD3, DPM1, TFDP2,
ZMYM5, MRPL21, TMEM35B, USO1, MRPS30, POLR2C, RNF10, ESRP2, PUSL1, MRPL39, BOLA1, ARSK, CEP72, OR6B1, TMEM120B, RBM42, SUSD4, KTI12, CCDC140, TBX10, SDHA, SCLY, EIF4EBP1, TUBGCP4, EXOSC8,
KLRB1, DHX16, ERAP1, DENND4C, NUCB2, MRPS11, PLA2G6, MRPL55, ZIK1, USP30, ITGA3, ISY1-RAB43, ZNF607, DSTYK, MCIDAS, PUF60, DRAM1, PNP, ALPK2, CEP192, DAAM1, GLIPR2, DCTD, RAG2, RIC3,
MAPK4, TAFAZZIN, B2M, USP17L21, USP17L22, USP17L20, USP17L2, USP17L5, USP17L24, USP17L19, USP17L17, USP17L15, USP17L13, USP17L12, USP17L11, USP17L10, USP17L18, N4BP3, PTH1R, NSUN6, C1orf54, DDX49, MS4A6A, PSMC5, CHMP7,
PLCG1, HLA-DQA2, DNAJB9, PIGA, C8orf33, PRDX5, GTPBP8, C3orf18, ZC2HC1A, BBS5, IDI2, MAOB, TSPAN32, BPNT1, PRTG, AREG, GIT2, SPMIP3, PPP1R8, TIAM2, CRISPLD2, TXN2, FKBP10, ZNF397, CDV3,
PTTG2, NAIP, KLF17, KRT24, NCBP1, IGF1R, MPP7, SIRT1, NIPBL, RGMA, THOC3, CPZ, GAREM1, NLRP7, PLEKHA2, HACL1, CCDC51, MAFG, SSX7, SSX5, SSX3, SSX1, MAN1B1, POLR1F, SLC35F4,
SLAIN1, RPS29, SLC60A2, B4GALT1, ST13, COMMD2, LOC728763, HMCES, TUBG1, SLC35A2, ZNF618, BHLHE23, RELA, KIF1B, ZNF526, M1AP, GPBP1, TTLL1, MFAP3L, RASSF4, SHE, KCNRG, PDZRN4, RNF103, TRIP6,
PKP3, BCAT2, PIEZO2, TRIML2, FAM149A, WSCD2, HJV, OR2M4, CCP110, FECH, ABI1, MAGED2, PCLO, FASTK, OR1S1, OR1S2, MRPS24, GRAMD2A, TBL1Y, CES4A, SMARCC1, SF3B2, CCDC159, CIMAP3, UPF3A,
COQ3, TOR1AIP1, DNAI4, VPS26A, ANKRD55, HPS3, ENTR1, IFT80, EIF4A3, THSD7B, RANBP2, ARL13B, MGRN1, BAIAP2L1, PHOSPHO2, TM9SF1, BCL2L11, RER1, SH3RF3, PABIR3, TAMALIN, SPINT2, ZNF570, CTNND1, ISY1,
PAXIP1, MOCS1, CWC27, RRAGC, MRGPRD, ZFHX4, ZP4, SFXN2, ALG8, GABPA, PEX19, P2RY11, PPAN-P2RY11, TALDO1, RAD23A, PRELID1, ARFRP1, NOP10, PDIA5, ADAMTS14, IL1RAPL1, NSRP1, OTUD5, TRAF6, ZBTB3,
PIK3R4, TLN1, MCM6, SPPL2A, IQUB, ABCA5, MAD1L1, PHF14, RAD9A, LARS1, NFIA, TIMM13, MRPL3, USP28, RBP5, BORCS5, MBLAC2, INPP5B, RPIA, VPS16, YIPF3, DISP3, LRRC7, TECPR1, PLK2,
SLC1A5, TDRD9, RPUSD1, SACK1B, PEX26, USP15, NYNRIN, LRRFIP1, IMMT, CHAMP1, EML2, DVL2, PCNA, NME6, FBXL20, HECTD2, DUOXA1, DYNC2H1, SRFBP1, COL9A3, ASAP1, MTMR3, OCEL1, DDIT4, YBEY,
TDRD7, HIBCH, SHMT2, RNF20, LIFR, GABRP, DQX1, ADGRL3, WDR26, ZBTB12, UNC5CL, UTP23, GALNT7, PPP4R3A, CRISPLD1, SLC39A9, FAM186A, NRP1, PLK1, TRAK2, ACADVL, SMC6, OR4X2, PELP1, RPS6KB2,
APH1A, SNF8, CAPN10, WDR64, CCDC12, KANSL1L, VRK2, FAP, NENF, HECW1, ZNF717, BAK1, HSP90B1, TRAPPC6A, HNRNPA3, DLGAP2, RRAS2, RADX, AMT, TP53I3, TJP2, C19orf38, OBSCN, ZBED8, LENEP,
COQ9, MRPL11, CTCF, SMARCB1, MAML2, AIFM1, UBC, POLR3GL, TRABD2A, TRABD2B, RBL2, BEND4, NRK, SLC25A36, NME3, MBOAT2, AIM2, ANXA11, SDHAF2, TOMM6, TPRX1, PPME1, TARDBP, STX17, MRPL53,
TOP2B, YPEL4, DUSP1, SLC6A3, RPL24, RPA2, NMT2, P4HTM, MORN3, MCM4, KBTBD7, CARD8, TTC12, ACADM, LRRC8D, DDHD2, ISG15, DCTPP1, SUPT16H, MAN1A1, CHCHD2, CIMAP2, C3orf62, POLR2B, TCEA1,
FCHO1, RPSA, MPPE1, ST3GAL1, LIG3, WDR55, PPDPF, SYNDIG1L, PDAP1, DHRS9, COPA, SRSF1, ISG20L2, ZSWIM7, LINC01565, BMP6, TRIM35, PLA1A, AFG1L, TRIM28, MLST8, RO60, PTK7, KLF7, TTC23,
TOMM20, C9orf163, TXNRD2, OR5L1, OR5L2, LSM2, DMRTA2, DNAJC25, SLC37A1, BMAL1, ATF4, MRPS28, LST1, STAT2, PREX2, TXLNG, VAV2, TRPM7, WASHC4, EIF3F, IQCJ, DENND2A, RHBDF2, EFCAB12, PRPF18,
SLC7A4, UBASH3B, HNRNPDL, RPL10A, KIFC2, BTBD10, CGRRF1, TCEAL2, ZNF502, PTPN9, OSGEPL1, SCP2, TRIP4, RAB35, ELF2, CCDC170, TMEM51-AS2, COMMD3-BMI1, C7orf25, ZMAT2, ARHGEF18, USP10, CARD10, CTNNA3, KIF2C,
KPNA1, CDH1, ZGLP1, VNN3P, IRAK3, PPIL2, FAM120A, SCRIB, NSG1, INPPL1, RAD51AP2, AASS, DIAPH2, SRP19, FOS, CDCP1, TXNDC17, BMP3, NUDT6, BSPH1, AMN, SAP30, ZNF329, ABCA3, C18orf63,
MUC1, EXOSC9, ANKRD17, DRC4, EXOC3-AS1, CLDN12, LRP12, CHTOP, LIN54, PIH1D1, GMPPB, TSPYL5, VANGL1, RGCC, DCAF7, GPR88, PPWD1, ASAP2, RTF1, ZNF596, BBC3, SUMO4, ZNF593, GSTCD, NSUN2,
ZNF512B, CDAN1, CTSA, PNKD, PCARE, FHIP2A, LOC148413, TRAIP, SUPT6H, WRAP53, DYRK2, MRPL49, RIC8B, C10orf88, ECE1, TUFM, ACOT12, STK16, SS18L2, TRIM25, RPS14, PGBD3, ERCC6-PGBD3, SSC5D, TTF1,
KDM5B, TPR, PRR15L, LOC102725415, UCMA, SIRPB2, NRBP2, RNF111, AP1G1, RGS14, SGPP1, UBE2L6, UHRF2, TRAPPC1, CCL17, ADCY2, ARHGEF10L, ASPDH, NAGPA, PCTP, TJAP1, APCDD1, PSMD4, TBC1D9B, MEIS2,
CFAP221, CCR9, OR5T1, ZNF614, ESRP1, BRD7, PAFAH1B2, PUS7, TWSG1, DBT, PRORP, HS1BP3, ARHGEF5, DDTL, DUOXA2, ZBTB24, WDR44, HYCC1, RNF135, MTHFS, APIP, AK6, BCKDHA, TFB1M, S100A11,
AK8, SIPA1L3, FAM76A, LRRC72, TBC1D21, MRPL10, OSBPL11, OSBP, EGR1, UNC45A, TMEM232, SGMS1, SNX17, WDR87, TRMT5, DUXA, PJA1, STAU2, DESI1, KIF13A, MCPH1, MMUT, KRT37, TNFRSF13B, CELSR3,
WDR31, F11R, IFNG, GOLGA4, RLN3, SERPINB12, SLC30A9, TRMO, MYO5B, PPCS, TMPRSS11B, HLA-DPB1, VIT, ARCN1, XRCC1, DAND5, PTPN20, LAMA1, SELENON, FAM174B, LSM6, LOC102723826, CEBPB, ARFGAP2, DNAJC16,
BCL10, PIH1D2, SIGMAR1, MFNG, FAM167A, NOBOX, SLC43A3, WDR18, NF2, TMLHE, FKBPL, KATNBL1, MRPL42, MIDEAS, VPS37C, TTLL12, TSEN34, LRRC25, MIR9-1HG, CDH7, WRNIP1, SLC25A32, HOXB9, S100PBP, NT5E,
RPL7, TTC38, MKS1, RPL26L1, ID3, FEZ1, EID1, SERPINB5, VPS29, NPY4R, DTNB, PGD, SERTAD2, TEX14, PACSIN2, CKAP2, EMC3, PHF5A, RPL23A, ERCC1, EML4, P2RX3, POLR1D, MKRN1, ANAPC16,
ARPIN, GLT6D1, B4GALT2, THNSL1, KLHL35, WHRN, TAB1, TGS1, BNC2, ELOVL1, USE1, NLN, FAM186B, TBC1D26, SOS1, FBXL14, AZI2, MMP2, F8, EP400, RBBP5, TRIM61, THBS2, WDFY3, RGS22,
IMMP2L, COA6, CCDC9B, PDE4DIP, EXTL1, PUM1, TWF1, GNAT2, EEF1D, THBS1, NMS, EIF2B5, AMDHD1, CMC2, G6PD, GAL3ST1, TANGO6, RSPH3, CRYBG1, TCEA2, ZFP69B, PNPLA8, SLC15A5, LOC729173, TTC17,
OR2W3, ESCO1, BCAR1, POLD2, ATP6V1A, POGZ, SUMF2, IGSF22, NCBP3, CD2BP2, BLTP3A, HSCB, TMEM63C, ST6GALNAC1, SRPK3, CCAR2, ALDH1A2, ASB6, SCTR, PCMTD1, MIEN1, FAM229B, C6orf15, PEPD, MRPS16,
TIPE3, ZBTB10, CLOCK, PODNL1, SARS2, GIPC2, FLNB, GLRX, LOC100129603, PLCE1, SP100, FBXO45, CDC123, CARF, C8orf34, CKAP5, ANKRD39, TMEM266, GPR183, WDTC1, ZNF668, ZNF165, SCRN2, SYPL2, CHAF1A,
NUP85, BMF, YPEL1, YPEL3, YPEL2, FOXP1, IRF2, TNFSF13B, IFT122, NOP58, TOP1MT, ARHGAP15, CATSPERB, SFXN4, SMIM12, ZNF544, RHBDD3, DHX9, NR1D1, ASXL3, FGD4, EBAG9, PTPN2, FMC1, IRF2BP2,
SNAI3, ANGPT4, GRTP1, HEBP1, ZNF286B, MBTD1, RGS16, SLFN5, LOC101928623, CCDC136, DHRS7B, PTER, BSDC1, USP42, DGLUCY, KRT38, ARHGEF3, PSMB9, VPS9D1, ZNF740, RNF146, G3BP1, CUX2, RBKS, PPAN,
PDK2, LOC101927733, LRCH4, ASTE1, HNRNPLL, MRPL36, ANAPC11, MANF, KIAA1143, TMC8, MRPL20, ZNF419, MRPS35, DUS2, LINC00254, TDG, PLK4, TPD52L2, CCDC7, POLR3B, GOLIM4, GRIP1, LRRC37B, ABCF2, RAD17,
ARHGEF35, ACOX2, EPHB3, MINK1, MRRF, HOXA10, GALT, GLE1, CYP1A1, NSD2, CCDC144A, NAALAD2, RCOR1, PFKFB3, NHEJ1, TRARG1, CHCHD3, LOC100506403, POFUT4, PLEKHA7, RACK1, DHFR2, SDC4, METTL5, CCZ1,
ZNF501, OR8K1, RUVBL1, OTULIN, ADAMTS7, ELAC2, TNFRSF14, BCL9L, LGALS9, HPGD, LRRC63, EPS8L2, TCP11L2, KDM6B, FTO, ZNF484, PBXIP1, DYRK1A, PCCA, NAV2, ZSWIM8, CARMIL2, TIFA, ZNF569, ARL6IP4,
RNFT1, FCMR, CMTM1, BFSP1, HDHD5, PDXDC1, SMPDL3B, FAF1, EDEM2, SPCS3, CD2AP, RPS28, TUSC1, ABCC10, MACC1, SLC22A3, PFDN5, MRNIP, TMCO6, NOX5, RAPGEF6, TSEN15, PRPF6, TCAF2, LOC388210,
IMPACT, COX5A, CPEB4, MTHFD1, IFT54, GALNT16, TRADD, MCUB, G3BP2, CDC42BPG, OCIAD1, NBEAL2, PLS3, SUPT5H, PANK2, MC4R, ECT2L, CPED1, FZD6, PTGES3, NUMB, ZCCHC2, GATB, SENP3, SMCO3,
LOC102725513, KLHL26, CSTF3, UCHL3, CCT7, PIWIL3, ACKR3, OFCC1, CDYL, TRIM38, IGF2BP2-AS1, LILRA4, KCNJ5, SUPT4H1, PDCD4, TMEM225, ZNFX1, MAF1, IFI6, RASA2, HDHD3, LINC01554, GPD2, TUBD1, ABCA7,
ZBED8L, ZBED11, ABCG1, IFNGR2, STK38, S100Z, P2RX2, LURAP1, NUDT17, ASPNAT, GOLGA7, GOLGA7B, CEP85L, ZNF565, SIGLECL1, EML5, INTS10, FGF9, PSMC2, CDKN3, ZNF266, RNF128, ANXA4, CYB5B, ZBTB34,
UAP1L1, YY1, JUP, SLC6A6, PPP6R1, UBXN10, UBXN11, NDUFC1, ARHGAP18, PRSS48, USP5, MAB21L4, CLDN3, PP2D1, ACAD8, MCRS1, PTPN13, TSC22D4, ACTR2, SLC22A16, GYS1, RSL1D1, CCDC28B, ZNF251, ZFP14,
SPINDOC, BACH2, URM1, LOC113230, MORC2, SHISAL2A, DOK4, PAXX, HAX1, LOC102723788, DNAJC17, PROKR1, GALNT11, UCP3, RRN3, GDPD2, ARHGAP39, OR51E1, SETD5, KCNJ8, SNRPD2, JSRP1, RPAIN, TSLIG3A, CNKSR2,
MCRIP1, NOL10, MYO7A, BET1L, GIPC3, RPS6KA1, EEF2, KCNMB1, KLC1, GPANK1, HDHD2, MICALL2, RHBDL1, COPZ2, VMA12, HMGN3, THUMPD2, ACBD3, SLC7A6OS
